# hsa-miR-3139

Organism: Homo sapiens
Source: ENCORI (starBase), predicted sites supported by Argonaute CLIP-seq

Targets (704):
ZC3HAV1L, CCDC50, CD276, VAV2, CD2BP2, JADE3, PTAR1, CANT1, HECA, NUP210, CACFD1, CCDC25, SSRP1, MTMR1, B4GALT3, MARCHF8, BAG1, CDKN1A, FECH, MBD3, PTP4A2, JMJD1C, BIRC5, DDX5, CASQ2,
RAP1B, SRPRB, PAFAH1B2, GIT2, ZSWIM1, SEC23IP, PTMS, VAPB, VEZF1, CDCA7L, GGA2, BBS10, EN2, ETF1, AHNAK, SDC1, RELA, NRAS, LASP1, AKT2, PTPN3, FOXO1, SVIL, GDPD5, TNRC6B,
ENY2, ITIH5, SCN5A, AP002748.5, USP22, LDOC1, RTL8A, SYTL2, ENTPD2, IQSEC2, PAK2, NSD2, SRRM2, NOTCH1, SESN3, MFRP, SON, SLC45A4, ARIH1, BAIAP2L1, TXNL1, SLBP, ADCY6, PRTG, RAB14,
TLCD3A, BRI3BP, SNAP23, SLC38A2, NR4A3, NIPA2, IP6K1, ZC3H7B, N4BP1, CAVIN1, DLAT, RNF43, ZNF106, FKBP10, MAPK1, POLDIP3, SPATA2, PCGF5, SNX27, AC069288.1, DTX3L, HDGF, DNAJC7, EZH2, ALPL,
CKAP2, SDC3, ALG9, TAGLN, METTL16, TGM2, UBTD2, SUSD6, HNRNPC, RETREG2, SMIM3, IGF1R, MED22, EPHA5, CHD5, AMER1, AP1G1, PXDN, ZMYM3, SHANK2, ZNF22, TRAPPC10, RC3H1, SDR39U1, PREPL,
MCM5, MARCKSL1, NAV1, TERF2IP, FLT4, LIMK1, PHF6, CIC, REXO2, PCDH19, PPM1F, IGF2BP1, EIF3F, TSPAN7, UBE2D3, AP2B1, BRPF3, SMAP2, TAGLN2, EPDR1, VASH1, CIAO2B, HLA-DRB1, HYOU1, RNF213,
WNK2, AGO1, DYRK1A, HMGA2, ZBTB7B, ZNF428, CBX2, ATXN1, TMEM258, HYCC1, NFIA, SETDB1, PPP2R5D, CREB3, GAS2L1, MRM2, UQCR11, AAGAB, SLC75A1, USP36, ITGB3, RAPGEF5, PRSS8, CHDH, TOMM34,
NRF1, CDCP1, DEDD, GON4L, THY1, SFXN5, INPP5D, SERPINB8, RAB23, ACTN4, SESTD1, ERO1A, SMARCC2, FAM53B, TENT5C, CCDC6, ARPP19, GFI1, TEX261, YWHAH, IGFBP1, RAPGEFL1, LPAR3, ATP2B1, MATCAP1,
NUP43, CYTH2, LRRC14, MICALL1, USP14, GNG12, CIT, YWHAZ, CCND3, VAMP2, PPP6C, MSI2, RASGRF2, STRN, MORF4L1, LIMD1, SZRD1, IARS1, PSME3, ZBTB46, POM121, CSRNP1, SLC25A10, IRF2BPL, ARF3,
VPS26C, DENND5B, MED1, QSOX1, FLT1, HDLBP, NLGN2, KIF3C, PPP1R3B, COL4A1, CCDC88A, TMEM106C, POU2F1, DDX56, ELK4, AGFG2, AP5M1, UBXN2B, SAMD8, ZC3H4, CASP2, RCC2, QPRT, WNT10B, SRSF6,
LCMT2, ZC3H11A, RC3H2, KDM5C, CNTNAP1, MAP3K7, PPIF, TNNT2, TMCO6, RAB3B, SMUG1, RAB15, PRCC, MED19, NBPF12, SLC25A30, MAT2A, VAT1L, SLC44A1, CD44, IMPDH1, GRAMD1A, PROCR, CYB561D1, RNF150,
NOL4L, UQCC4, PHETA1, SH3PXD2B, MEN1, PTPRF, TMBIM6, HAUS5, NUDCD3, LPIN2, LURAP1L, YES1, R3HDM4, DIAPH1, PPP4R2, PXN, HDAC1, L2HGDH, EMILIN2, ZSCAN25, RARG, MPZL3, DDX21, LYPD3, UNK,
SLC39A13, ANO10, TRIM65, CBLN2, PSAP, TNIP1, EGR3, PAQR4, CEP170B, PSMF1, KCNC4, ZNF496, RGS4, NOVA2, CEMIP, MINK1, STK35, ZBTB7A, SETX, PDK4, CENPN, MAPK6, RPL15, ATG101, NECTIN1,
CLNS1A, DERL1, G3BP1, ADGRF5, NABP1, ADCY2, NUFIP2, EPM2AIP1, GRIA4, SRSF5, PLA2G15, RTL10, APEX2, EHF, EFTUD2, NUDT11, MYO1B, SCNN1A, URGCP, SH2B3, AC068946.2, SEH1L, GRIN3A, RNF217, TSC22D1,
TMEM120B, STK24, FUBP1, TMEM167A, ATXN1L, HS2ST1, OTUD4, SMAD4, CORO1C, CLN6, CRIM1, CCDC71L, IQGAP1, CDON, MCC, MBTPS2, PITPNA, VPS4A, KAT6A, MCCC1, DCAF7, AC015813.2, GNAS, ABHD2, PSMB6,
PKN2, UBFD1, SNAPC4, NFAT5, AFF4, ENSA, HEG1, DKK3, HLA-DRB5, CHP1, CCNT1, ATPAF1, C1QTNF5, MTMR3, TRIM23, NACC1, MMS22L, WASF3, ATP6V1A, NUAK1, RPL28, MOBP, CBX5, STX16, GORASP2,
MS4A1, RCN2, NIPBL, ATP8A1, ACTB, SLC25A3, UBA6, ATCAY, KRT8, CCDC12, SEMA4C, TMPPE, PEX2, TMEM167B, ZNF664, HADHB, WDFY1, KXD1, TNFRSF13C, LIFR, GNPNAT1, SDC4, ACSL6, ATAD2B, ANKRD52,
ACHE, LIMK2, ADD2, ST7, PPME1, RAB8B, LOX, KDM2A, PAPPA, SRSF1, SFXN1, BCAM, MAX, ARHGAP23, HSPBP1, KLHL36, ZNF217, ATG9A, TMPRSS2, BBS1, AK4, GIT1, RBBP5, CTDSPL, MON2,
WRAP53, STIMATE, KAT5, SETD1A, HBP1, SERBP1, SRCIN1, RETREG3, IMPACT, C18orf54, TET3, UBE2H, CAMTA2, NAA40, ATP11A, SPOCK2, CASC3, TAGAP, PABPC3, UNKL, ZFHX3, ZNF74, CDC42SE1, SCARB1, COL6A2,
ITGA5, POM121C, SEC22C, PTBP3, AL031681.2, SLC31A1, COL6A1, YPEL2, JAK1, YIPF6, CD99L2, SQSTM1, SNUPN, ATF7, USP9X, E2F2, CCDC117, ZBED6, APMAP, RGL1, CHRAC1, ARCN1, TNPO1, MLX, ARHGAP44,
UBE3C, FOXK2, OTULIN, RCE1, STRN4, KPNB1, SLC39A14, GTF3C4, RTL8C, PKNOX1, GSK3B, SGPL1, DCAF10, OTUB1, FMNL3, EDA, WSB2, NUP58, DOCK9, C2CD3, ADGRL1, LTBP3, AMOTL2, FBXL19, TRIO,
PHC2, RDX, ALDH1A2, SIK2, EIF4A1, JAGN1, OSBPL2, TBCB, AKIRIN2, TMEM132A, CHLSN, SEMA6D, CREB1, BECN1, KIF5A, LRRC59, SMG7, STK4, PIANP, ZNF512, BTLA, CROT, FAM199X, LMBR1, DVL1,
CMTM7, MIEN1, APOA2, SLK, TNS3, CNEP1R1, SMC3, NME3, FSTL3, TPRG1L, CBFB, MSL2, CYTH1, AMER2, ARF5, HS3ST1, MEF2D, CNTFR, PRKCI, PUM1, AC139530.2, CPD, HARS1, AFAP1, NSD3,
ZNF704, MTMR2, ITPRIPL2, SORT1, AKAP1, MAP1B, RTL8B, BBX, SEMA7A, NCOA6, FOXN3, PRKAB1, THBS1, TMUB1, TNFRSF12A, PDGFB, CCDC85C, MAP1LC3A, IL17RE, MAP1A, HMOX1, OAS2, BAZ1B, FOXRED2, RIMOC1,
FOXJ3, TRIM25, RAB36, CHD3, SUSD1, CPSF2, CALD1, PSME3IP1, RBM14, RPUSD3, SHE, APOBEC3C, CD47, HNRNPK, PIK3CB, LNPEP, NDOR1, FZD8, BICD1, PROSER1, ITGB8, RBMS1, TIMM17B, APPBP2, WIPF2,
TRPC4AP, OSBPL3, S100A14, TAFAZZIN, FAM91A1, RIMS4, MAZ, BSDC1, HK2, FAM193B, OLA1, BAZ2A, LTBP1, S1PR1, TRAM2, FOXF1, RYR2, NFE2L2, RPS28, PRLR, PPIE, SLC37A4, GAS1, EFHD2, TUBB4A,
CXCL12, RAB3C, APC, TMEM127, TFRC, CPSF7, H3-3B, CD34, FZD1, E2F4, TEF, FAM217B, KREMEN1, PLXNA2, VAC14, OLFM1, MANF, ARHGAP5, SMURF2, EIF2AK1, GATAD2A, FRMD4B, RNF38, ERG28, PEAK1,
KLF7, PRR14L, GSK3A, UBE2R2, HOXB9, GALNT2, ALG8, PSMB2, MMP15, ERF, PIP5K1A, MORF4L2, SEPTIN6, STOM, ORC6, BCL2L13, AMMECR1L, SNX9, TMEM109, SLC2A8, ATP9A, SEPTIN10, POGK, PGF, ATP6V0E1,
NUCKS1, SPATA33, ALDH3A2, TIE1
